# SOX1 (SRY-box transcription factor 1)

Organism: Homo sapiens
Source: ChEA3, GTEx co-expression library
Content: the 300 genes whose expression follows the factor's most closely across GTEx samples

Co-expressed genes (300):
KCNIP1, CELF5, LRRC4B, PIANP, GAD1, CSMD3, SOX1-OT, ADGRB1, PLPPR5, CSPG5, STMN3, SHISA7, DCX, FBLL1, BEX4, B4GAT1, NECAB2, ASTN1, LSAMP, APBA1, LMTK3, CASKIN1, PNMA2, MAP2, CELF4,
DCLK2, ASIC1, MORN4, SCN3A, NRSN1, SORCS3, TMEM59L, ELFN2, GNAO1, NSG2, MIR9-2HG, RTP5, CPNE6, DLL3, PLPPR3, SMIM45, BRINP1, FAIM2, GRM7, GABBR1, EFNB3, TSPAN7, PRKACB, PPP2R2B, DLG4,
ATCAY, EPB41L1, CTNND2, MIR9-1HG, REEP2, TAGLN3, DPF1, CDIP1, HSD11B1L, CSMD2, ADCYAP1R1, ARNT2, CACNG7, BEX2, JPH3, LRRTM2, SEZ6L, ARF3, PHYHIPL, LHFPL3, ASIC2, YWHAE, BEX1, TSPYL4, VSTM2A,
CEP15, SNPH, NYAP1, THRA, DACH2, NAP1L3, TERF2IP, SYNGR3, SEPTIN3, CSRNP3, FAM171B, DEAF1, CACNG4, APC2, DSCAM, NCAN, LGI1, KIF1A, RALYL, SLC22A17, FRRS1L, SLC6A1, HPCAL4, SERP2, CTNNA2,
JPH4, NLGN3, GRIA2, SCG3, NAP1L5, NR4A2, BCAN, GDAP1L1, PREPL, C2orf80, LINC01122, CDK5, BRSK1, MAGEE1, FAM169A, SCD5, LY6H, JAKMIP1, TCEAL2, ADGRB2, GABRA2, VSTM2B, SLC9A6, BRINP3, ABI2,
DLG2, SNTG1, SMIM10L2B, DLGAP3, RIMS4, GDAP1, PNMA8A, GABRG1, PPP2R2C, NCAM2, NOL4, TNR, KIAA0319, TMEM132A, SV2A, NRG3, ASPNAT, RAB3C, CHRNB2, SLC35F1, PTPRZ1, CADM2, MT3, B4GALNT4, PTPRA,
PNMA8B, LANCL2, GRIN1, BEX5, KCNIP4, KBTBD11, ZDHHC22, PACSIN1, GET1, CGREF1, CCDC106, CDK5R1, TTBK1, GABRB3, KCNK4, FSD1, CPE, PODXL2, PABPC1L2B, ARHGEF9, CA11, ATP6V0E2, TMEM130, NRSN2, FMN2,
AJAP1, MAP3K10, NPAS3, GABRA3, TCEAL5, ABAT, KCNQ2, SYT11, IDS, MDGA2, CDH4, AMZ1, NDRG2, MAP7D2, KCNQ3, ZNF428, ARL6IP1, WASF3, RGS7, RNFT2, GDI1, RUNDC3A, GRIK4, PNMA5, GAP43,
ARHGEF26-AS1, INPP5F, CEND1, PDZD4, CTXN2, GRID1, FAM168A, BAALC, FBXO2, MYT1L, PTPRN2, LRRC7, GRIA3, CALY, GNG3, PLPPR4, ATP9A, SYT5, NALF1, FOXG1, TUBB2A, KIF5C, PABPC1L2A, FBXO41, UCHL1,
MAPRE3, GRIA1, PSD2, ANKS1B, PPFIA2, LRRTM3, SOX2, PEA15, SYT3, MAP1A, ACSL6, INSYN2A, PRKAR1B, GPM6A, AASDHPPT, ABHD8, OMG, DYNLL2, ADGRB3, MAPK10, ADGRA1, GAD2, TCEAL7, PALM, CSMD1,
CRMP1, MAPT, ALDH5A1, GPR45, SNX32, KBTBD6, KIRREL3, CPT1C, NCS1, GAREM2, MAPK8IP2, NIM1K, TMEFF1, RNF208, SP9, PLPPR1, POU3F3, FAM120A2P, BTBD17, FXYD7, KIF3C, SMIM10L2A, LRRC4C, SFXN5, LINC00641,
DLX1, NGRN, CLIP3, ARL3, INA, GPRASP3, MLC1, NORAD, GRIN2B, SCAMP5, PHACTR3, MAP6, C1QTNF4, NOVA2, ACTR3B, VSTM2A-OT1, LINC01930, AIFM3, RASL10A, CAMTA1, GNG4, CDK5R2, PRDM12, TTYH1, STK32C
